# sulfur dioxygenase activity

Organism: Xenopus laevis
Source: Gene Ontology annotations
Aspect: molecular function
Evidence codes: IEA electronic annotation

Catalysis of the reaction: S-sulfanylglutathione + O2 + H2O = sulfite + glutathione + 2 H+.

Genes annotated directly (1):
- ethe1.L (ethylmalonic encephalopathy 1 L homeolog): enables, IEA

Identifier: GO:0050313
Synonyms: sulphur dioxygenase activity
Parent terms: is a oxidoreductase activity, acting on single donors with incorporation of molecular oxygen, incorporation of two atoms of oxygen
